# IRF3 (interferon regulatory factor 3)

Organism: Homo sapiens
Source: ChEA3 tissue library, upper GI
Content: genes co-expressed with the factor in samples of this tissue

Co-expressed genes (300):
GDF7, U91328.2, SMURF2, MAP3K9, SETP5, CLIC3, PRMT3, HRNR, RP4-576H24.2, TEPSIN, ACAP3, RP11-177C12.1, RP11-490H24.5, ZPR1, HINT3, UST, NPM1P14, DNAJB12, CYP4F11, TAS1R3, RPL3, CDH16, AC003002.4, ZMYM2, ING5,
SLC22A23, ACTL10, C19orf48P, P2RY2, ZNF812P, CYP2D6, SCUBE2, SDR42E1, H3C8, NEK8, GOLGA6L17P, GNPTAB, TMEM45B, RP1-317E23.6, H2AC12, ABCF2P1, CH17-39B16.2, AC009506.2, FUNDC2P2, HMGN1P36, DOCK11P1, TAF1D, GS1-124K5.10, HOXB1, AC003682.17,
XXBAC-BPG111L9.8, CLCP2, HLA-G, NKX2-8, CENPCP1, RP11-1166P10.8, H2AC11, MTND5P2, DUX4L26, PTGES3P1, C6orf132, DENND10P1, WBP1, RACK1, UBE2D3P2, MAGED4, EWSR1, ADCY3, ENO1P4, SPPL2B, C22orf23, SACK1F, RPSAP55, FASTKD4, HES7,
RP11-311D14.1, UCK2, GUCY2D, SHC3, CTBP2P8, GATB, ADGRF3, DKC1, TTLL11, GLTPD2, RP11-345J4.3, PHB2, EIF4A2, SNHG32, FSD2, AC010522.1, UBAP2, SNX18P24, EVX2, H2AC4, PCARE, HS6ST1P1, RANBP1, RPL21, JAM3,
S100A7A, GNL3, SLC13A2, EDEM1, KHDC1, SIAE, RARG, TFCP2L1, H2AC21, BLTP3A, MYBPC3, SPRR2F, CTC-281F24.5, SCAND3, CTC1, MSNP1, H2BC12L, ABCF3, DPP9, RP11-603J24.9, PHYH, H2AC17, PRRG2, CSKMT, RPL17,
PFAS, KRT27, RNF17, UBAP2L, CEACAM1, LCE3E, NOP53, EHD2, USP31, H4C5, RABGGTB, PPARGC1B, DDX39B, RASAL1, TRPM2, CBX3P9, LLNLF-173C4.1, CDC5L, SBF1, AC069368.3, RP5-1055C14.6, RP4-539M6.18, AC125238.2, MTND6P2, GSTP1P1,
VDAC2P3, AKR1B10P1, RP11-20I23.3, CHCHD4P3, PDXK, PCNPP5, ZNF133, SRP68, CAP1P2, CICP3, GRB7, SLC46A2, SPRR2G, RP11-296P7.4, RP11-392A14.9, HNRNPA3P7, ABHD17C, RP11-599B13.9, BNIP3P4, NPM1P34, OTOP2, BX255923.2, CLNS1AP1, H2BC17, CEMIP,
ADRB2, AC006539.3, EPHA1, CYP2A6, RP11-561C5.4, MTCO2P12, ZC2HC1B, CCAR1, C19orf44, GAN, ACCS, SIT1, SNX18P12, NMRK1, SERINC4, IL2RB, SLFNL1, CUL9, COX7C, ADCY9, KLC1, NDUFS7, TPSB2, RP4-576H24.4, IGLV7-43,
HES2, GPR157, GAPDHP49, VAPB, MTND5P12, TPI1P3, NOP56, RP11-397P13.6, ZGPAT, EEF1A1P33, AC069282.6, NOP58, TMC5, ARAP1, PLEKHM1, RPS27P15, SPRR4, TEX101, H2AC16, FAR2P4, RPL7P21, CTC-518B2.8, SH2D5, KLK5, AF131216.1,
C10orf105, RP11-39C10.1, FTH1P21, CTD-3092A11.3, AC009014.3, FOXK1, TPSD1, SIGLEC1, SOCS7, ADGRE4P, RGPD8, EEF1B2, RPL4, AL590235.1, CYP4F22, ALOXE3, TMEM107, EXTL3, HSPE1P2, RP11-45M22.4, RP11-493G17.4, CTD-3105H18.16, ZNF75A, SLC16A11, ITPKC,
VDR, FAM204BP, ATP6V0A4, AC112497.1, EHF, RGS9BP, SHLD2P3, VMP1, CD2, CAMSAP1, NHLH2, MNT, PRR14L, STAG3, LTB4R, NAMPTP1, C2, FAT2, FEM1B, H4C16, ZNF296, KLF13, AC004951.5, CIMAP2, CTU1,
DNAJC5, KCNAB1, EEF1A1P6, PZP, SLC34A3, NBPF10, HSPA8P8, N4BP3, A4GALT, IGHV1-2, IGHV1-3, TENM4, RP11-390P2.2, RP11-111F16.2, SPATA31H1, RP11-347C12.3, SEMA3F, DOC2B, RP11-12A20.4, HIPK2, HPS6, STK24, SLC7A1, AC007318.5, PRSS22
